autolysis
Pseudomonas aeruginosa PAO1, Gene Ontology annotations

A programmed cell death process observed in bacteria and filamentous fungi and leading to spontaneous death by lysis. Examples are lysis of the mother cell during sporulation of Bacillus subtilis and self-degradation of fungal cells in Aspergillus nidulans. Autolysis is also involved in bacterial biofilm formation.

Identifier: GO:0001896
Parent terms: is a programmed cell death
Aspect: biological process
Evidence codes: IMP mutant phenotype

Genes annotated directly (6):
- PA0906 (transcriptional regulator): involved in, IMP PMID:26100878
- PA0907 (hypothetical protein): involved in, IMP PMID:26100878
- PA0908 (hypothetical protein): involved in, IMP PMID:26100878
- PA0909 (hypothetical protein): involved in, IMP PMID:26100878
- PA0910 (hypothetical protein): involved in, IMP PMID:26100878
- PA0911 (hypothetical protein): involved in, IMP PMID:26100878
